Disease: Parkinson's disease 14
Species: Mus musculus
Database: Rat Genome Database disease ontology annotations
Description: A late-onset Parkinson disease that has material basis in homozygous mutation in the PLA2G6 gene on chromosome 22q13.
Identifier: DOID:0060900
Synonyms: autosomal recessive Parkinson's disease 14; autosomal recessive Parkinson disease 14; PARK14
Parent terms: is a autosomal recessive disease; is a late onset Parkinson's disease; is a dystonia
Evidence codes: IAGP association of genotype and phenotype; ISO sequence orthology

Genes annotated directly (2):
- Slc39a14 (solute carrier family 39 (zinc transporter), member 14): ISO from CTD PMID:36152728
- Pla2g6 (phospholipase A2, group VI): IAGP from MouseDO; ISO from OMIM; ISO from ClinVar PMID:16199547
